cone-rod dystrophy 9
Homo sapiens, Rat Genome Database disease ontology annotations

A cone-rod dystrophy that has material basis in homozygous or compound heterozygous mutation in the ADAM9 gene on chromosome 8p11.

Identifier: DOID:0111020
Synonyms: ADAM9-related condition; CORD9
Parent terms: is a cone-rod dystrophy
Evidence codes: IAGP association of genotype and phenotype; ISS sequence or structural similarity

Genes annotated directly (1):
- ADAM9 (ADAM metallopeptidase domain 9): IAGP from ClinVar; IAGP from OMIM; IAGP from ClinVar PMID:17576681; 5 more
